Organism: Homo sapiens
Source: miEAA, miRTarBase mature

microRNAs (1):
hsa-miR-335-5p

microRNA set: ACE
